Organism: Homo sapiens
Source: Harmonizome dataset GeneRIF Biological Term Annotations
Set type: biological term
Association: gene-biological term associations from literature-supported statements describing functions of genes
Measurement: association by literature curation

Genes (39):
PLN, DDR1, CYP11A1, MAPK8, PPARG, CRTC1, PPP1R12B, NEK2, TSC22D1, MLLT10, CEBPG, KCNN4, TNFSF18, HDAC1, JUN, PLEKHO1, ANXA1, SIK1, MELK, KAT2B, FIZ1, MAP3K20, MAPT, DFFA, GCH1,
CNTN2, CORO1A, CREB1, HDAC2, MYOC, KEAP1, LZTS1, CEBPB, PRKG1, TAF1, TSC22D3, DDIT3, LUZP4, MAPK1

Set: zipper
